Organism: Homo sapiens
Source: Gene Ontology annotations
Aspect: biological process
Evidence codes: IEA electronic annotation

Genes annotated directly (1):
- UPF1 (UPF1 RNA helicase and ATPase): involved in, IEA

Further genes annotated to more specific terms (223):
AGO2, AGO3, ALKBH5, BTG2, CCNB1, CDC73, CELF1, CELF3, CELF4, CLNS1A, CNOT1, CNOT10, CNOT11, CNOT12, CNOT2, CNOT3, CNOT4, CNOT6, CNOT6L, CNOT7, CNOT8, CNOT9, CPEB3, DAZAP1, DCP1A,
DCP1B, DCP2, DCPS, DDX6, DHX36, DIS3, DIS3L2, DND1, EDC3, EDC4, EIF4ENIF1, ELAVL1, FTO, FXR1, FXR2, GIGYF2, GTPBP1, GTSF1, HELZ, HNRNPD, KHNYN, KHSRP, LSM1, LSM2, LSM3,
LSM4, LSM5, LSM6, LSM7, METTL14, METTL16, METTL3, MEX3D, MIR1-1, MIR100, MIR103B1, MIR106A, MIR106B, MIR125A, MIR125B1, MIR128-1, MIR130A, MIR130B, MIR133A1, MIR135B, MIR137, MIR140, MIR142, MIR145, MIR146A,
MIR149, MIR151A, MIR181A2, MIR181B1, MIR181C, MIR181D, MIR185, MIR18A, MIR190B, MIR191, MIR192, MIR193A, MIR195, MIR199B, MIR19A, MIR19B1, MIR200B, MIR200C, MIR203A, MIR204, MIR206, MIR20A, MIR20B, MIR210, MIR211,
MIR212, MIR214, MIR223, MIR23A, MIR24-1, MIR26B, MIR27A, MIR27B, MIR29B1, MIR302A, MIR302C, MIR30B, MIR320A, MIR326, MIR329-1, MIR337, MIR340, MIR342, MIR34B, MIR365A, MIR373, MIR423, MIR424, MIR4286, MIR483,
MIR485, MIR486-1, MIR491, MIR495, MIR497, MIR501, MIR517A, MIR517C, MIR519A1, MIR519D, MIR520C, MIR543, MIR544A, MIR562, MIR608, MIR625, MIR655, MIR663A, MIR665, MIR708, MIR885, MIR9-1, MIR93, MIR96, MIR98,
MIRLET7A1, MIRLET7B, MIRLET7C, MIRLET7E, MOV10, NANOS1, NANOS2, NANOS3, NCBP1, NCBP2, NOCT, NT5C3B, NUP98, NYNRIN, PABPC1, PABPN1, PABPN1L, PAN2, PAN3, PARN, PATL1, PATL2, PDE12, PIWIL1, PIWIL2,
PLEKHN1, PNLDC1, PNPT1, PRDX6, PRMT5, PRR5L, PUM1, PUM2, QKI, RBM24, RBMX, RC3H1, RC3H2, RIDA, ROCK1, ROCK2, RPS6KB1, SAMD4A, SAMD4B, SNW1, STH, TARDBP, THRAP3, TNRC6A, TNRC6B,
TNRC6C, TOB1, TRA2B, TRIM71, TTC5, TUT1, TUT4, TUT7, UPF2, UPF3B, WDR77, XRN1, YTHDF1, YTHDF2, YTHDF3, ZC3H12A, ZC3H12B, ZC3H12C, ZC3H12D, ZC3HAV1, ZFP36, ZFP36L1, ZFP36L2

GO term: positive regulation of mRNA metabolic process
Any process that activates or increases the frequency, rate or extent of mRNA metabolic process.
Identifier: GO:1903313
Synonyms: positive regulation of mRNA metabolism; up regulation of mRNA metabolic process; up regulation of mRNA metabolism; up-regulation of mRNA metabolic process; up-regulation of mRNA metabolism; upregulation of mRNA metabolic process
Parent terms: is a positive regulation of RNA metabolic process; is a regulation of mRNA metabolic process
Regulates: positively regulates mRNA metabolic process
Child terms with annotated genes: positive regulation of mRNA processing (19); positive regulation of mRNA catabolic process (206)
